clathrin coat
Sus scrofa, Gene Ontology annotations

A membrane coat found on coated pits and some coated vesicles; consists of polymerized clathrin triskelions, each comprising three clathrin heavy chains and three clathrin light chains, linked to the membrane via one of the AP adaptor complexes.

Identifier: GO:0030118
Synonyms: clathrin cage
Parent terms: is a membrane coat
Child terms with annotated genes: clathrin vesicle coat (29); clathrin adaptor complex (30); clathrin coat of coated pit (14); clathrin complex (3)
Aspect: cellular component
Evidence codes: IEA electronic annotation

Genes annotated directly (2):
- KCNQ5 (potassium voltage-gated channel subfamily Q member 5): part of, IEA
- CLTA (clathrin light chain A): part of, IEA

Further genes annotated to more specific terms (40):
SLC18A3, AP1G2, FCHO2, CLTC, AP4M1, AP2A2, NECAP2, AP3M2, EPS15, CLBA1, AP2S1, ARCN1, TBC1D5, AP5M1, SYNRG, EPS15L1, AP1S2, AP2A1, SGIP1, CLINT1, PPP1R21, AP1M2, AP1B1, AP4B1, FCHO1,
EPN1, AP3M1, AP1M1, AP1G1, EPN3, CLTB, AP3B1, ENTHD1, AFTPH, AP2M1, STON2, AP1S1, BAIAP2L2, AP1S3, AP2B1
